Organism: Bos taurus
Source: Gene Ontology annotations
Aspect: biological process
Evidence codes: IEA electronic annotation

Genes annotated directly (1):
- MRM1: involved in, IEA

GO term: rRNA 2'-O-methylation
The addition of a methyl group to the 2'-oxygen atom of a nucleotide residue in an rRNA molecule during ribosome biogenesis.
Identifier: GO:0000451
Parent terms: is a rRNA methylation
